Organism: Homo sapiens
Source: GeneSigDB
Tissue: Breast
Study organism: Human
Platform: Custom cDNA Array
Source paper: PMID 20068109, SuppTable31

Genes (252):
SOX2, PLEKHF2, GIT1, TRPS1, EEIG1, ERBIN, STK3, ARHGAP23, EIF2B5, C19orf25, ACOX1, NDRG1, LIPH, FZD6, SYNGR2, VIRMA, SLC16A5, RTN4R, ABCA8, SLC38A12, AC010859.1, FLRT2, BPTF, SKIL, CCN4,
EBF1, H3-3B, PSMD2, GRB2, AANAT, USP13, EXT1, NOL4L, RGS22, NDUFB9, ABCA5, SEC14L1, HOMER1, RRM2B, ZHX1, AMZ2, KIR3DL1, ATP11C, SYT17, EXOC7, SOX9, MRPL47, LAMP3, NDUFB5, NHERF1,
TSEN54, PDCD10, GPRC5C, KIAA1958, SUMO2, TTYH2, WASHC5, KLF10, PNMA3, RPL39L, DIXDC1, SQLE, PRKAR1A, EBAG9, KPNA2, PITPNC1, NT5C, SLC25A19, TYW2, NLGN1, LGALS3BP, SLC26A7, IGF2BP2, PRPSAP1, MYC,
DEF8, VKORC1L1, ABCF3, CCDC3, CD300A, NTAQ1, JPT1, PPP2R5E, SYN2, TBCCD1, C2orf72, MTSS1, FKBP9, PABPC1, SLC39A11, TATDN1, ZHX2, MRPL58, EMC2, TNRC6C, TUB, MFN1, RAD54B, RAD51C, YWHAZ,
ZFAT, COG1, TK1, BCHE, FAM20A, LAPTM4B, ATAD2, MRPS7, TNFSF10, RPL30, AL662842.1, GBP2, JMJD6, UTP23, SDHD, DCUN1D1, EIF3E, SRA1, COL14A1, FDXR, NOL11, LLGL2, PDE4DIP, PLD1, HNRNPU,
NUDCD1, POLR2K, EMX2OS, ATP5PD, PTDSS1, EPHB3, MTDH, TRIB1, SLA, ATP6V1C1, DEPTOR, CASKIN2, MRPL13, EIF4G1, GPR160, SYBU, RNF19A, NAT9, TNIK, FNDC3B, MRPL38, DNAH17, SLC7A1, H4C15, RCBTB1,
ST6GALNAC2, PSMD12, UQCRB, CHRD, PODXL, SPAG1, SEPTIN9, RPL38, WBP2, RNF139, SRSF2, TRA2B, ENY2, SEC62, RTP4, SLC30A1, UBR5, ATP11B, KHDRBS3, VCP, RIDA, PARL, ACTL6A, USP36, GGA3,
SLC16A6, VPS13B, DCAF13, BIRC5, KCTD2, SERPINI1, GRIN2D, ZNF706, GRAMD2B, CCNE2, RAD21, CAPRIN1, ABCC5, TNFRSF11B, EIF4A2, KLHL24, FBXO32, FAM169A, METTL23, RFC4, ECT2, TIMP2, FXR1, AC090579.1, SRP68,
EIF5A2, RBM12B, GEM, SNTB1, PIAS1, SACM1L, TMEM94, MTPN, PGS1, KCNAB1, ETV5, EFR3A, AP2M1, EIF3H, GNA13, CTHRC1, GALK1, MYOF, RPS28, PDP1, HAS2, SAP30BP, PHF20L1, LRP12, TTC14,
BCL6, COX6C, ANXA13, MARCKS, POLR2H, C11orf58, PRKCI, XIAP, NCEH1, PIK3CA, DUSP16, SNX13, WIPI1, CNOT6L, GSDMC, LRATD2, TMC6, CEACAM6, MAP3K2, MATN2, MCCC1, MARCHF1, ITGB4, CYTH1, KLHL6,
GRHL2, MTERF3

Signature: Breast_Horlings10_271genes
SuppTable 3. Two hundred seventy-one of the 10 986 genes were located in genomic regions  identified by SIRAC  which were associated with a 70-gene poor prognosis signature.
